# coenzyme q10 deficiency, primary, 9

Organism: Homo sapiens
Source: GenCC gene-disease validity submissions

Genes (1):
- COQ5 (coenzyme Q5, methyltransferase): limited (unknown, Labcorp Genetics (formerly Invitae)) PMID:9083048 PMID:21937992

Identifier: MONDO:0033615
